Structure: steroid hormone secreting cell
Species: Danio rerio
Database: Alliance of Genome Resources curated wild-type expression
Identifier: ZFA:0009106
Synonyms: steroid hormone secreting cells
Parent terms: is a endocrine cell
Child terms with annotated genes: testosterone secreting cell (14); granulosa cell (10); androgen secreting cell (6)
Aspect: zebrafish anatomy

Genes expressed here (5):
- pomca (proopiomelanocortin a): (Larval:Day 5, RNA in situ) PMID:17082325
- dbh (dopamine beta-hydroxylase (dopamine beta-monooxygenase)): (Larval:Day 4, RNA in situ) PMID:17082325; (Larval:Day 5, RNA in situ) PMID:17082325; 3 more
- mc2r (melanocortin 2 receptor): (Hatching:Long-pec, RNA in situ) PMID:17082325; (Larval:Day 5, RNA in situ) PMID:17082325
- star (steroidogenic acute regulatory protein): (Hatching:Long-pec, RNA in situ) PMID:17082325; (Larval:Day 5, RNA in situ) PMID:17082325; 3 more
- cyp11a1.1 (cytochrome P450 family 11 subfamily A member 1, tandem duplicate 1): (Larval:Day 5, RNA in situ) PMID:17082325; (Hatching:Long-pec, RNA in situ) PMID:17082325

Further genes annotated to more specific terms (20):
cyp17a1, cyp19a1a, gsdf, rbm46, cyp11a1.2, bmp15, gata4, vip, fshr, amh, pgr, nr5a1a, lhcgr, insl3, ar, ptmaa, rspo1, slc39a9, avp, cyp11c1
